Hypertension Resistant to Conventional Therapy
Homo sapiens, Rat Genome Database disease ontology annotations

Identifier: DOID:9006738
Synonyms: treatment-resistant hypertension
Parent terms: is a hypertension; is a coronary artery vasospasm
Evidence codes: IAGP association of genotype and phenotype

Genes annotated directly (2):
- GSTM1 (glutathione S-transferase mu 1): susceptibility, IAGP PMID:19279659
- PTPRD (protein tyrosine phosphatase receptor type D): susceptibility, IAGP PMID:30237584
